GO term: demethylase activity
Species: Bos taurus
Database: Gene Ontology annotations
Description: Catalysis of the removal of a methyl group from a substrate.
Identifier: GO:0032451
Parent terms: is a catalytic activity
Child terms with annotated genes: sterol 14-demethylase activity (1); DNA demethylase activity (5); oxidative RNA demethylase activity (7); protein demethylase activity (29)
Aspect: molecular function
Evidence codes: IBA biological aspect of ancestor; IEA electronic annotation; ISS sequence or structural similarity

Genes annotated directly (3):
- ALKBH4 (alkB homolog 4, lysine demethylase): enables, IBA
- CYP1A2 (cytochrome P450 family 1 subfamily A member 2): enables, IEA
- MMACHC (metabolism of cobalamin associated C): enables, IEA; ISS; IBA

Further genes annotated to more specific terms (37):
ALKBH1, ALKBH2, ALKBH3, ALKBH5, ALKBH7, CYP51A1, FTO, HR, JMJD1C, JMJD6, KDM1A, KDM1B, KDM2A, KDM2B, KDM3A, KDM3B, KDM4A, KDM4B, KDM4C, KDM5A, KDM5B, KDM5C, KDM6A, KDM6B, KDM7A,
KDM8, LOC132344466, LOC524768, METTL3, PHF2, PHF8, RAD23A, RAD23B, RIOX1, RIOX2, RSBN1, RSBN1L
